B Cell Peripheral Blood Human
Homo sapiens, Enrichr library CellMarker 2024

Set type: marker genes of a cell type
Resource: http://bio-bigdata.hrbmu.edu.cn/CellMarker/

Genes (53):
- CD5 (CD5 molecule)
- ZCCHC7 (zinc finger CCHC-type containing 7)
- NFKBIA (NFKB inhibitor alpha)
- XBP1 (X-box binding protein 1)
- CD72 (CD72 molecule)
- CD74 (CD74 molecule)
- CD38 (CD38 molecule)
- CD37 (CD37 molecule)
- MZB1 (marginal zone B and B1 cell specific protein)
- IL4R (interleukin 4 receptor)
- BACH2 (BACH transcriptional regulator 2)
- MS4A1 (membrane spanning 4-domains A1)
- CD40 (CD40 molecule)
- MME (membrane metalloendopeptidase)
- PLPP5 (phospholipid phosphatase 5)
- FCER2 (Fc epsilon receptor II)
- LILRA4 (leukocyte immunoglobulin like receptor A4)
- CD81 (CD81 molecule)
- CALR (calreticulin)
- CD86 (CD86 molecule)
- JCHAIN (joining chain of multimeric IgA and IgM)
- AIM2 (absent in melanoma 2)
- HLA-A (major histocompatibility complex, class I, A)
- CD79A (CD79a molecule)
- DLX4 (distal-less homeobox 4)
- TCL1A (TCL1 family AKT coactivator A)
- CD79B (CD79b molecule)
- FCGR2A (Fc gamma receptor IIa)
- CD22 (CD22 molecule)
- CR2 (complement C3d receptor 2)
- FCRLA (Fc receptor like A)
- CD80 (CD80 molecule)
- FAS (Fas cell surface death receptor)
- CD24 (CD24 molecule)
- CD27 (CD27 molecule)
- TNFRSF13C (TNF receptor superfamily member 13C)
- IL2RA (interleukin 2 receptor subunit alpha)
- ZAP70 (zeta chain of T cell receptor associated protein kinase 70)
- CD70 (CD70 molecule)
- SPIB (Spi-B transcription factor)
- ITGB1 (integrin subunit beta 1)
- TBX21 (T-box transcription factor 21)
- YBX3 (Y-box binding protein 3)
- HLA-DPA1 (major histocompatibility complex, class II, DP alpha 1)
- BCL11A (BCL11 transcription factor A)
- BLNK (B cell linker)
- PTPRC (protein tyrosine phosphatase receptor type C)
- TNFRSF17 (TNF receptor superfamily member 17)
- PPP1R9B (protein phosphatase 1 regulatory subunit 9B)
- CD19 (CD19 molecule)
- SWAP70 (switching B cell complex subunit SWAP70)
- PAX5 (paired box 5)
- IL7R (interleukin 7 receptor)
